# VMA1

Organism: Saccharomyces cerevisiae
Source: YeastEnrichr library PPI Hubs BioGRID 2018
Set type: interaction partners of the named gene

Genes (97):
VMA13 SAM50 UTP18 UBP3 RAV1 ATG14 AIM4 RPC40 VMA2 NAB2 RPN10 BFR1 SAP155 STV1 XDJ1 PDR17 SUP35 EMW1 PMP1 TUB3 NTA1 POP2 SSB2 VMA1 GIM3
MET18 IES3 SPT21 VMA4 IRA2 RPN11 SSC1 VPH1 URN1 DHH1 TOM1 SPT8 VMA8 KNS1 PUF3 MAE1 SIF2 VMA7 RAD26 SPT10 SCP160 HSP82 SCH9 SIR3 PRP11
UTP13 RVB2 VID24 HOG1 CSE4 VPS13 UBP8 MAGEA1 RAV2 YPK2 PUF2 NDC80 PIS1 MCM6 PTC5 RAD50 INP52 HAP3 VMA6 BRE5 CDC15 VMA3 DPM1 CPR5 RPT5
VMA5 ELM1 VRP1 RAD10 TMA108 DBF2 RAD3 GID7 TMA46 CDC28 YEL023C SKP1 YRA1 SBP1 RVB1 VMA11 VMA10 GCN5 RPN1 UBC YIG1 SSA1
